positive regulation of oxidative phosphorylation uncoupler activity
Gallus gallus, Gene Ontology annotations

Any process that activates or increases the frequency, rate or extent of oxidative phosphorylation uncoupler activity.

Identifier: GO:2000277
Parent terms: is a regulation of transmembrane transporter activity; is a positive regulation of transporter activity
Aspect: biological process
Evidence codes: ISS sequence or structural similarity

Genes annotated directly (1):
- PARK7 (Parkinsonism associated deglycase): involved in, ISS
